# stem cell development

Organism: Rattus norvegicus
Source: Gene Ontology annotations
Aspect: biological process
Evidence codes: IEA electronic annotation; ISO sequence orthology; ISS sequence or structural similarity

The process whose specific outcome is the progression of the stem cell over time, from its formation to the mature structure. Cell development does not include the steps involved in committing a cell to its specific fate.

Genes annotated directly (3):
- Setd2 (SET domain containing 2, histone lysine methyltransferase): acts upstream of or within, ISO
- Shh (sonic hedgehog signaling molecule): involved in, ISS; ISO
- Wnt7b (Wnt family member 7B): involved in, ISO

Genes annotated directly: involved in, IEA; ISO (4):
Msi2 Fgf2 Wnt7a Ptprc

Further genes annotated to more specific terms (68):
- Acvr1 (activin A receptor type 1)
- Aldh1a2 (aldehyde dehydrogenase 1 family, member A2)
- Ankrd11 (ankyrin repeat domain 11)
- Arb2a (ARB2 cotranscriptional regulator A)
- Bmpr1a (bone morphogenetic protein receptor type 1A)
- Cdc42 (cell division cycle 42)
- Cdh2 (cadherin 2)
- Cfl1 (cofilin 1)
- Cited2 (Cbp/p300 interacting transactivator with ED-rich tail 2)
- Coro1c (coronin 1C)
- Cyp26a1 (cytochrome P450, family 26, subfamily a, polypeptide 1)
- Cyp26c1 (cytochrome P450, family 26, subfamily C, polypeptide 1)
- Dicer1 (dicer 1 ribonuclease III)
- Edn1 (endothelin 1)
- Edn3 (endothelin 3)
- Ednra (endothelin receptor type A)
- Ednrb (endothelin receptor type B)
- Efnb1 (ephrin B1)
- Erbb4 (erb-b2 receptor tyrosine kinase 4)
- Fgf19 (fibroblast growth factor 19)
- Fn1 (fibronectin 1)
- Folr1 (folate receptor alpha)
- Foxc1 (forkhead box C1)
- Foxc2 (forkhead box C2)
- Gbx2 (gastrulation brain homeobox 2)
- Gdnf (glial cell derived neurotrophic factor)
- Gfap (glial fibrillary acidic protein)
- Hand2 (heart and neural crest derivatives expressed 2)
- Hes1 (hes family bHLH transcription factor 1)
- Hif1a (hypoxia inducible factor 1 subunit alpha)
- Htr2b (5-hydroxytryptamine receptor 2B)
- Isl1 (ISL LIM homeobox 1)
- Jag1 (jagged canonical Notch ligand 1)
- Kbtbd8 (kelch repeat and BTB domain containing 8)
- Kitlg (KIT ligand)
- Klhl12 (kelch-like family member 12)
- Lama5 (laminin subunit alpha 5)
- Mapk1 (mitogen activated protein kinase 1)
- Mapk3 (mitogen activated protein kinase 3)
- Nolc1 (nucleolar and coiled-body phosphoprotein 1)
- Nrp1 (neuropilin 1)
- Nrp2 (neuropilin 2)
- Nrtn (neurturin)
- Ovol2 (ovo-like zinc finger 2)
- Pax3 (paired box 3)
- Pax6 (paired box 6)
- Pdcd6 (programmed cell death 6)
- Pef1 (penta-EF hand domain containing 1)
- Phactr4 (phosphatase and actin regulator 4)
- Phox2b (paired-like homeobox 2b)
- Pitx2 (paired-like homeodomain 2)
- Radil (Rap associating with DIL domain)
- Rdh10 (retinol dehydrogenase 10)
- Ret (ret proto-oncogene)
- Sema3a (semaphorin 3A)
- Sema3c (semaphorin 3C)
- Sema3d (semaphorin 3D)
- Sema3f (semaphorin 3F)
- Smo (smoothened, frizzled class receptor)
- Snai2 (snail family transcriptional repressor 2)
- Sox10 (SRY-box transcription factor 10)
- Sox8 (SRY-box transcription factor 8)
- Sox9 (SRY-box transcription factor 9)
- Tbx1 (T-box transcription factor 1)
- Tcof1 (treacle ribosome biogenesis factor 1)
- Tfap2a (transcription factor AP-2 alpha)
- Twist1 (twist family bHLH transcription factor 1)
- Zeb2 (zinc finger E-box binding homeobox 2)

Identifier: GO:0048864
Parent terms: is a cell development; part of stem cell differentiation
Child terms with annotated genes: neural crest cell development (69)
